Organism: Mus musculus
Source: miEAA, GO Annotations indirect mature

microRNAs (9):
- mmu-miR-132-3p
- mmu-miR-17-5p
- mmu-miR-20a-5p
- mmu-miR-26a-5p
- mmu-miR-335-3p
- mmu-miR-344d-3p
- mmu-miR-344e-3p
- mmu-miR-410-3p
- mmu-miR-590-3p

microRNA set: peptide-lysine-N-acetyltransferase activity (GO:0061733)
